2-hydroxyacyl-CoA lyase activity
Arabidopsis thaliana, Gene Ontology annotations

Catalysis of the reaction: a 2-hydroxy fatty acyl-CoA = a fatty aldehyde + formyl-CoA. The reaction acts on 2-hydroxy-3-methyl-branched fatty acyl-CoA and 2-hydroxy-long-chain fatty acyl-CoA.

Identifier: GO:0106359
Parent terms: is a aldehyde-lyase activity
Child terms with annotated genes: 2-hydroxyphytanoyl-CoA lyase activity (1)
Aspect: molecular function
Evidence codes: IEA electronic annotation; ISS sequence or structural similarity

Genes annotated directly (1):
- AT5G17380 (Thiamine pyrophosphate dependent pyruvate decarboxylase family protein): enables, IEA; ISS
